Aff4
Mus musculus, miEAA, TransmiR Transcription factors precursor

microRNAs (2):
mmu-mir-101c, mmu-mir-6236
